# Congenital Arthrogryposis with Anterior Horn Cell Disease

Organism: Rattus norvegicus
Source: Rat Genome Database disease ontology annotations
Evidence codes: ISO sequence orthology

This disease is an autosomal recessive neuromuscular disorder with highly variable severity. Affected individuals present at birth with generalized contractures manifest as arthrogryposis multiplex congenita (AMC). Patients have severe hypotonia with respiratory insufficiency. The disorder also includes multiple congenital anomalies associated with AMC and hypotonia, including high-arched palate, myopathic facies, and bulbar weakness. Neuropathologic studies demonstrate severe loss of anterior horn cells in the spinal cord, as well as diffuse motor neuron axonopathy.

Genes annotated directly (1):
- Gle1 (GLE1 RNA export mediator): ISO from CTD; ISO from OMIM; ISO from ClinVar PMID:25741868

Identifier: DOID:9003573
Synonyms: CAAHD; LAAHD; LETHAL ARTHROGRYPOSIS-ANTERIOR HORN CELL DISEASE SYNDROME; lethal arthrogryposis with anterior horn cell disease
Parent terms: is a arthrogryposis multiplex congenita; is a MOTOR NEURON ATROPHY
